Pathway: GABA receptor activation
Species: Rattus norvegicus
Database: Reactome, Enrichment Map gene sets
Identifier: 10184673
Note: members projected from human orthologs

Genes (56):
- Adcy1 (adenylate cyclase 1)
- Adcy2 (adenylate cyclase 2)
- Adcy3 (adenylate cyclase 3)
- Adcy4 (adenylate cyclase 4)
- Adcy5 (adenylate cyclase 5)
- Adcy6 (adenylate cyclase 6)
- Adcy7 (adenylate cyclase 7)
- Adcy8 (adenylate cyclase 8)
- Adcy9 (adenylate cyclase 9)
- Arhgef9 (Cdc42 guanine nucleotide exchange factor 9)
- Gabbr1 (gamma-aminobutyric acid type B receptor subunit 1)
- Gabbr2 (gamma-aminobutyric acid type B receptor subunit 2)
- Gabra1 (gamma-aminobutyric acid type A receptor subunit alpha 1)
- Gabra2 (gamma-aminobutyric acid type A receptor subunit alpha 2)
- Gabra3 (gamma-aminobutyric acid type A receptor subunit alpha 3)
- Gabra4 (gamma-aminobutyric acid type A receptor subunit alpha 4)
- Gabra5 (gamma-aminobutyric acid type A receptor subunit alpha 5)
- Gabra6 (gamma-aminobutyric acid type A receptor subunit alpha6)
- Gabrb1 (gamma-aminobutyric acid type A receptor subunit beta1)
- Gabrb2 (gamma-aminobutyric acid type A receptor subunit beta 2)
- Gabrb3 (gamma-aminobutyric acid type A receptor subunit beta 3)
- Gabrg2 (gamma-aminobutyric acid type A receptor subunit gamma 2)
- Gabrg3 (gamma-aminobutyric acid type A receptor subunit gamma 3)
- Gabrq (gamma-aminobutyric acid type A receptor subunit theta)
- Gabrr1 (gamma-aminobutyric acid type A receptor subunit rho 1)
- Gabrr2 (gamma-aminobutyric acid type A receptor subunit rho 2)
- Gabrr3 (gamma-aminobutyric acid type A receptor subunit rho3)
- Gnai1 (G protein subunit alpha i1)
- Gnai2 (G protein subunit alpha i2)
- Gnai3 (G protein subunit alpha i3)
- Gnal (G protein subunit alpha L)
- Gnat3 (G protein subunit alpha transducin 3)
- Gnb1 (G protein subunit beta 1)
- Gnb2 (G protein subunit beta 2)
- Gnb3 (G protein subunit beta 3)
- Gnb4 (G protein subunit beta 4)
- Gnb5 (G protein subunit beta 5)
- Gng10-ps1 (G protein subunit gamma 10, pseudogene 1)
- Gng11 (G protein subunit gamma 11)
- Gng12 (G protein subunit gamma 12)
- Gng3 (G protein subunit gamma 3)
- Gng4 (G protein subunit gamma 4)
- Gng5 (G protein subunit gamma 5)
- Gng7 (G protein subunit gamma 7)
- Gng8 (G protein subunit gamma 8)
- Gngt1 (G protein subunit gamma transducin 1)
- Kcnj10 (potassium inwardly-rectifying channel, subfamily J, member 10)
- Kcnj12 (potassium inwardly-rectifying channel, subfamily J, member 12)
- Kcnj15 (potassium inwardly-rectifying channel, subfamily J, member 15)
- Kcnj16 (potassium inwardly-rectifying channel, subfamily J, member 16)
- Kcnj2 (potassium inwardly-rectifying channel, subfamily J, member 2)
- Kcnj3 (potassium inwardly-rectifying channel, subfamily J, member 3)
- Kcnj4 (potassium inwardly-rectifying channel, subfamily J, member 4)
- Kcnj5 (potassium inwardly-rectifying channel, subfamily J, member 5)
- Kcnj6 (potassium inwardly-rectifying channel, subfamily J, member 6)
- Kcnj9 (potassium inwardly-rectifying channel, subfamily J, member 9)
